Organism: Rattus norvegicus
Source: Rat Genome Database disease ontology annotations
Evidence codes: ISO sequence orthology

Genes annotated directly (6):
- Dph1 (diphthamide biosynthesis 1): ISO from ClinVar PMID:25741868
- Igf1 (insulin-like growth factor 1): ISO PMID:19207313
- Igf2 (insulin-like growth factor 2): ISO PMID:19207313
- Igfals (insulin-like growth factor binding protein, acid labile subunit): ISO PMID:19207313
- Igfbp3 (insulin-like growth factor binding protein 3): ISO PMID:19207313
- Pmm2 (phosphomannomutase 2): ISO from OMIM; ISO from ClinVar PMID:10066032; ISO from CTD PMID:21539312

Disease: congenital disorder of glycosylation Ia
A congenital disorder of glycosylation I that is characterized by a severe encephalopathy with axial hypotonia, abnormal eye movement, pronounced psychomotor retardation, peripheral neuropathy, cerebellar hypoplasia, and retinitis pigmentosa and has material basis in homozygous or compound heterozygous mutation in the gene encoding phosphomannomutase-2 on chromosome 16p13.
Identifier: DOID:0080552
Synonyms: carbohydrate-deficient glycoprotein syndrome type 1A; carbohydrate-deficient glycoprotein syndrome type Ia; CDG1A; CDG Ia; CDGIa; congenital disorder of glycosylation 1a
Parent terms: is a congenital disorder of glycosylation type I; is a autosomal recessive disease
